# P00043 Muscarinic acetylcholine receptor 2 and 4 signaling pathway

Organism: Mus musculus
Source: miEAA, miRWalk Pathways mature

microRNAs (24):
mmu-miR-451a, mmu-miR-26a-5p, mmu-miR-124-3p, mmu-miR-301b-3p, mmu-miR-223-3p, mmu-miR-541-5p, mmu-let-7b-5p, mmu-miR-15a-5p, mmu-miR-7b-5p, mmu-miR-181a-5p, mmu-miR-9-5p, mmu-miR-17-5p, mmu-miR-136-5p, mmu-miR-34b-5p, mmu-miR-149-5p, mmu-miR-362-5p, mmu-miR-24-3p, mmu-miR-297a-5p, mmu-miR-324-3p, mmu-miR-30e-5p, mmu-miR-425-5p, mmu-miR-340-5p, mmu-miR-134-5p, mmu-miR-19b-3p
